Disease: Bothnia retinal dystrophy
Species: Saccharomyces cerevisiae S288C
Database: Alliance of Genome Resources disease annotations
Description: A fundus dystrophy that is characterized by early onset of night blindness and decreased visual acuity that progresses to blindness in early adulthood, has material basis in mutation in RLBP1 gene.
Identifier: DOID:0050683
Synonyms: Vasterbotten dystrophy
Parent terms: is a fundus dystrophy; is a Hereditary Eye Diseases
Evidence codes: IEA electronic annotation

Associated genes (2):
- PDR17 (phosphatidylinositol transporter): implicated via orthology, IEA based on RLBP1 (Hsa), Rlbp1 (Mmu)
- PDR16 (phosphatidylinositol transporter): implicated via orthology, IEA based on RLBP1 (Hsa), Rlbp1 (Mmu)
